Aflatoxin B1
Homo sapiens, Harmonizome dataset CTD Gene-Chemical Interactions

An aflatoxin having a tetrahydrocyclopenta[c]furo[3',2':4,5]furo[2,3-h]chromene skeleton with oxygen functionality at positions 1, 4 and 11. (Chemical Entities of Biological Interest Ontology, CHEBI_2504)

Link: http://ctdbase.org/detail.go?type=chem&acc=D016604
Set type: chemical
Association: gene-chemical associations by manual literature curation
Measurement: association by literature curation

Genes (1587):
KLF11, CREB3L3, DDR1, TMEM120A, SPRED1, NEIL3, TYW1, BBOX1, ID3, CYP3A43, NFE2L2, EFCAB11, HACL1, DDT, SNORA61, DOCK4, SLC6A6, TRIB1, MACF1, MTMR4, CYP3A4, SRD5A2, GLIPR2, IL32, NRP1,
KCNK5, SLC47A1, ARHGDIB, FBN2, GSTA4, CLMN, TP53, TRHDE, MDM2, LAMC2, DGAT2, SORBS2, AEN, SEC14L1, TMEM185B, SFT2D1, HTR2C, CDIP1, ABCA8, IKBIP, NECTIN4, HLF, ASCC3, ASNS, PPP1R1A,
COMMD10, PPP1R16A, H3C4, PBLD, CDC42EP3, DENND1B, CPB2, CCDC170, PLTP, MAN1C1, SLC10A1, RBP5, FIGNL1, TBCD, GOLGA8A, AGPAT2, DEPDC1, DUSP14, DUSP11, DHRS3, GNG12, IGFBP3, FREM2, CYP2C19, SLC25A36,
ALPL, BRCA2, FGL1, BCAS3, CASP3, NDE1, TGFB1I1, ASPHD2, PTTG3P, WNK3, NME7, LCN15, TM4SF1, SYT9, CDKAL1, SCD, ATP8B1, THRSP, C11orf52, TDRD6, MARCKSL1, APOE, TBC1D22A, EEFSEC, MIA2,
ESRRG, ABCC6, AHR, SAMD5, PHLDA1, ADH4, SHANK2, CBFB, BAMBI, PCDHB14, STXBP3, SPINK1, C1S, NCF2, KDM4C, HMGCS2, ETFDH, HSD17B2, MSRA, ACAD11, FYN, SLC29A1, RGN, SAA4, PNPO,
RNGTT, MYC, TEX9, CAT, GPD2, ARL14, GJA1, AIG1, SOX4, INPP1, DHCR7, SLC17A4, GAREM1, GYS2, RAPGEF4, SLCO1B1, TANC2, SHCBP1, OTC, STAT1, SCP2, CPPED1, PRAP1, ZHX2, THAP10,
CENPF, CD44, PDE9A, AQP9, RORC, PCYOX1, ARHGEF3, ADK, IER5, HSPA4L, LRP11, GPR87, SC5D, CGN, KITLG, LIPG, ACSS2, GPX1, OSMR, ALDH4A1, SNORA17B, DBF4, NCALD, PSTPIP2, USP2,
MSX1, MREG, IL6, HAUS3, ACBD4, PALLD, S100A8, TIGAR, CYP2A7, RBP4, GSTK1, KRT80, UGT8, POLA1, ACY1, PCK1, BUB1, FOXQ1, DNAJB2, HOPX, LPCAT3, PNP, WDR7, NUDT1, STBD1,
TRIM22, SORL1, COMMD8, SLC38A4, PAH, TLR1, SLC39A1, WDR47, RHOB, IER2, XRCC4, TUBE1, A1CF, EID2B, CPD, ABRACL, SLC22A9, CIT, CYP39A1, CENPW, HES4, PIK3R6, SLCO1B3, AZGP1, DBNDD1,
CYP2B6, ITGA2, GPR88, SLC1A1, CKAP2, TTC32, CRISPLD1, COBL, PSRC1, CHST13, ASB9, HAAO, CADPS2, CIDEB, SPAG1, STOM, PROC, FXYD2, LDB2, AS3MT, TMX3, NRBP2, HEG1, PLLP, GARS1,
PTN, RRM1, LINC00261, LRP10, SERPINB2, CFB, OIP5, ZBTB10, PLA2G12B, CCNE2, CD109, PATJ, GALNT7, NME1, TWSG1, PARPBP, TCEAL2, PLAU, ANXA3, CDH12, PIPOX, ABCG5, ARMCX1, PKP4, POLD3,
TCIM, CLIC1, ZBED3, PHLDA3, TLE4, SLC25A1, RAD54L, ENPP3, AMZ2P1, PCCA, CPQ, ZRANB3, GCDH, SMPX, SEMA4G, CKAP2L, CD9, PTCHD4, TK1, MYADM, SHMT1, CDCA5, SERTAD1, ZWILCH, EGR2,
GJB2, CYP2S1, BIRC3, VSNL1, H3C2, KRT15, C8A, FTO, PPARGC1A, FOS, FGFR4, FLRT3, ACSL5, LRMDA, HMGB2, C6, CENPA, SLC27A6, SLC10A3, GINS4, H2AZ1, IGFBP2, NQO2, MDFIC, CBLL1,
SMC2, RORA, DCP1B, FARS2, ISYNA1, MELK, PCDHB10, LUM, USP30, H1-6, FAHD2A, CYP3A7, LNPEP, AGT, YBX3, PPP1R3B, ISCU, COL5A2, REEP6, TSKU, CGNL1, NAP1L3, CLRN3, DSEL, RORB,
TDO2, CYP3A5, MAP2K6, BTN3A3, SLC43A1, CCDC68, CALN1, CHRM3, TNFSF4, ANXA10, CCNA2, NMU, MICALL2, SOHLH2, TRIP13, RNF125, METRNL, NR1H3, GSDME, BAZ1A, DDIT4, ACACB, IGFBP7, NUBPL, ZNFX1,
ACSM5, PPP1R18, GLIPR1, HPD, CA2, BTD, HES6, FZD7, SPDYE1, SLC2A9, C4BPB, CYP1A1, PANX1, RASD1, ZSCAN4, NPTX2, EMP3, MBL2, TMEM178A, S100A13, SLC23A1, TTC7B, DGAT1, INSIG1, GPSM2,
PPP1R3C, ATP6V0E2, LUZP4, MGMT, GBP1, MLXIPL, HRAS, AGXT, ECM2, TRIP10, TLCD3A, EGF, ASPM, TMTC1, SERPINE1, SPAG5, FUOM, INTU, MFSD6, ST3GAL5, FHIT, MICB, SLC39A5, ETNPPL, KIF20B,
ZNF280A, SLC26A3, MAPK1, APLP1, RACGAP1, FHL2, GRHPR, LRRC8E, ALDH8A1, SESN2, NDC80, CYP2D6, FRMD6, ICAM4, BCL2, JUNB, H2AC11, NR4A2, GRINA, FBXO5, GLDC, CHRNA5, ATF3, ANLN, ASGR2,
DIP2C, ALAD, SLC44A5, MAP3K5, CYP4X1, COL4A2, CAPN3, ASL, TMEM135, KDELR3, MARCKS, LEAP2, HSPB8, RBPMS2, BEX5, PCNA, REEP1, ITIH1, RHOC, FYB2, BLNK, SNAPC1, GBP2, TICAM1, MMD,
PRKX, WDR43, STEAP2, NCAPH, SLIT2, RAD54B, JDP2, SPC25, TMEM37, ASPA, UPP1, EBP, GPC6, CRYAB, MTHFD2, TLR2, DUOX2, GNMT, MR1, TYRP1, PFKFB1, CES2, ARG1, RMI2, PCDHB15,
EPB41L4B, EZH2, FGF13, F13B, MAP3K8, CADM2, TTK, CLDN14, POR, SOCS2, MIS18A, IQGAP1, SOAT1, TM7SF3, SHMT2, ALDOB, EPHA1, PECR, KLKB1, ASF1B, S100A2, WWOX, INHBE, GCHFR, EPHA2,
SLC27A2, SPDL1, STARD10, PARP1, GDF15, PLP1, SCGB1D2, BBS9, GEM, FAS, IL18, IL7, TMEM107, GPR160, KNG1, F2, RCBTB1, FZD3, NTN4, PAN2, OCEL1, NUSAP1, NUF2, JUN, C20orf204,
IFI16, HSD17B3, SELENOW, FCGBP, ACYP1, ADH1B, L3MBTL4, TENT5A, UGT1A1, SLC37A4, KCNJ16, PTX3, E2F7, JAG1, SAMD9L, MVK, NCOA7, ZNF600, IL10, HPN, PLK3, GRK5, SLC22A7, GPT, PBK,
PLP2, INPP5A, PLAAT4, EPHX2, TPBG, INSR, CNGA1, PLA1A, SRGN, C19orf12, SMYD3, LIF, TM7SF2, PON3, SGO2, BHMT2, EPS8L3, CENPI, SULT1C4, PRKCZ, SEMA3C, PDXP, TPX2, SLC16A2, TMEM74,
AGTRAP, GLS2, UBASH3B, SERPINA6, EGLN3, KIF4A, PSMB9, TNF, TMEM163, ALDH5A1, CPN2, S100A10, B3GNT5, DONSON, CYP24A1, RGCC, DACH2, TF, BAAT, SIGIRR, SLC35D2, DLGAP5, CD14, DCXR, GC,
ECHS1, IL15, COL18A1, ZBTB41, TMEM231, SMOC1, OTUD3, ECT2, JMY, APOC3, SRPX2, FRAS1, SLCO2B1, ARRDC4, ISL1, STAG1, ADAMTS17, SACS, FOXM1, HOXC6, UPF3B, TP53INP2, CHEK1, LDHD, SNX29,
TRIAP1, MYOF, MOGAT1, EVL, CUX2, PIDD1, CCDC91, TBC1D31, GLYCTK, SLFN5, RIPPLY3, CEP76, BYSL, MAP7, DENND2D, NMB, DDB2, PRXL2A, TMEM176A, DPYD, CYP2C8, GLUD1, CCL15, CDCA7L, DEPDC1B,
ACOT4, OGG1, OPLAH, SLC16A10, GLTPD2, BIRC5, ITPR1, GPHN, PI4K2B, SEL1L3, IVD, CEBPA, PCYT2, CARD6, NIPSNAP1, VGLL3, MMAB, ZNF84, RFC4, RNF43, SLC25A45, TP53I3, LDLR, ETNK2, MTCH2,
SDR16C5, CYP11A1, HRG, CEL, HABP2, LPP, PTPN18, VRK1, TSPAN33, KIF13B, TLNRD1, APCS, RBP1, ACSM3, NR1I3, PRICKLE1, ANKRA2, MIGA1, IRF7, DCN, GPD1, CYP2B7P, TAP1, N4BP2, CASK,
TMPRSS2, PCK2, HJURP, SNHG9, LHPP, PABIR2, CMSS1, TMSB10, AFM, STC2, ARG2, GPRC5B, MND1, ABCD2, EEIG2, NR2F6, RAB3C, LDLRAD4, TRIM47, ISG20, MAPT, GHR, LILRB1, IL6ST, ADRB2,
MSH2, ALB, ACACA, TUFT1, RAB26, SLC26A2, GSTA5, DEK, OGDHL, EHHADH, PEPD, CDC25B, RABGAP1L, GLYATL1, G6PC1, TENT5C, ABCG2, ARHGEF9, ARHGAP42, RNF145, CLTRN, THRB, AMD1, NR1I2, ZNF614,
RECK, HADH, ICAM1, MMP3, PHGDH, CA5A, HPX, SPP2, SYTL1, NQO1, FANCG, SMPDL3A, SLC7A9, HSD17B6, SERPIND1, BUB1B, IFITM2, SCAPER, KPNA2, PNPLA3, BTG3, PDP2, CDCA7, TIMP1, H2AX,
PNMA1, FBXO22, STK17A, CYP19A1, KHK, S100A6, PON1, CRYZ, VWCE, CAPN2, PAQR9, TCF19, NR3C2, MAP3K13, ABCA1, GPM6B, TUBA1A, LRRC1, ERP27, IL18R1, PPM1H, APOBEC3G, UPB1, STAR, SCFD2,
MICALL1, FABP1, FANCI, H2BC8, GSTZ1, CBLB, SLC25A21, BORA, MPND, DPYSL4, FEN1, MPP7, SYT1, MAD1L1, XPC, TNIK, NANOS1, CCDC90B, ART4, CDC6, H4C3, GSTM4, ACAA1, SCNN1A, TBPL1,
PDE4C, F10, NABP1, DHTKD1, GLA, IGFBP4, LGALS7, SFXN2, ITGA3, TUBA4A, CYP2C18, TCP11L1, CXCL8, EDN1, APOC1, CYP2A6, HMGCS1, STEAP1, CCP110, CYP2E1, VTN, CDC20, LHX8, SMC4, ENTPD5,
TMEM86B, XPA, INTS2, MNS1, ANKS4B, BBS7, SPATA18, KIF2A, TPK1, MATN2, AURKB, CYGB, LRP12, PLXNB2, PFKP, SLC22A4, ABAT, PEMT, ITIH4, LIMK2, MTTP, GRAMD2B, DIAPH3, APOH, SDS,
DNER, MAGI3, DRAM1, DSE, BARD1, IL22RA1, SERPINF2, SREBF1, ZNF79, ID1, DIRAS3, PSAT1, ATG10, CDC7, PPRC1, SPA17, DUSP10, SUMO4, SERPINA10, SLC66A3, SUCLG2, CPEB3, PROCR, CENPM, EIF2AK4,
PRXL2B, JCAD, RIDA, PCSK6, IRF2BPL, PRSS23, PRRG1, TXNIP, LAPTM5, ZNF114, AQP3, FDXR, IFI27, SLC26A6, CENPH, CTH, GSTM1, KLHL4, SASS6, CFHR2, NAT8, ATP1A2, FCGRT, SLC22A3, ASTN2,
SAMD9, ATL1, ZMAT3, PTPRD, TTF2, SGK3, H1-2, MCM10, PLCG2, NAP1L5, LPCAT1, PIK3AP1, RANBP10, BLOC1S2, RAB17, S100A11, TTPA, PCCB, KIF11, AGMAT, DKK2, MAD2L1, RBKS, SH3BGRL3, XPOT,
GSTA1, MIS18BP1, GSTT2, EREG, ITGAV, TAF1A, REEP4, DEPTOR, NFIA, PKIG, GALM, CLIC2, SERPINA4, ATG16L2, CENPE, SLC27A3, LRRC31, AXL, CDR2L, KIF20A, OAF, ESPN, APOB, SMIM14, HHAT,
SEMA3F, SCGB2A1, GCKR, LGALS1, CDKN3, GATA6, CCNG2, DUSP9, SCCPDH, GJB1, PLCL2, ZWINT, HAO2, TMC7, XDH, GGT5, LRRC37A3, WDHD1, GATM, SGK2, PTPRK, CX3CL1, SUPT3H, TAX1BP3, SNORA64,
DIAPH2, PDSS2, CTHRC1, PALM2AKAP2, MMP10, BICC1, HPSE, PRAMEF11, SELENBP1, PKLR, NFKBIE, RRM2, TXN, ABCA12, GSR, TIMP2, SLC33A2, DCUN1D3, ZFP69B, ECHDC3, GMDS, DPYS, MKI67, CXCL10, SERPINE2,
MCOLN3, RGS20, MAT1A, TFPI2, AKR1D1, PPARA, ZBTB34, KIF23, CDKN1A, FADS3, FBXW7, MYH14, QPRT, PIK3C2G, DCK, DCAF11, ZYX, SLC38A3, TMSB15A, TRIM38, SLC6A1, SLC25A13, C2, AMBP, AGXT2,
SFN, RGS2, CEP120, SPRY1, PTPRM, ANG, TRAPPC9, NPY1R, AKR1C4, PID1, SCGN, HYAL1, TUBB6, MMP7, THBS1, DIO1, C8B, SLC28A1, PTPRN2, ZNF567, KIF2C, KLF6, CENPK, SERPINF1, SPTLC3,
ELMO1, GRTP1, MTHFD2L, TMEM176B, PLCB1, F3, ZNF442, SLC27A5, HMMR, PIEZO2, SULT2A1, SLC2A2, LDHB, AURKA, CMTR2, APBB1IP, EXOC4, TM6SF2, ANGPTL3, FBLN7, DYM, CITED4, HGD, H2BC10, ADGRE5,
TTC38, LMBRD2, IQGAP2, NCKAP5, PROX1, IFNGR1, EXO1, GINS2, CCL20, S1PR1, LARGE1, EID3, ACVR1C, SLC35E3, CHN2, DTL, LRP8, PEBP1, TREM2, ORMDL3, CHORDC1, DKK1, RRM2B, USP43, SKA1,
SAP30, ISG15, DSCC1, DDIAS, PHYHD1, IRAG2, MIXL1, APOA1, SLC25A33, ADAMTS3, PIR, ETFB, NSDHL, TMEM256, DNAJB9, PTTG1, UPK3A, ENPP2, ARL15, STMN1, FDPS, BDH1, BIK, ORMDL2, SPRYD4,
F9, C1orf226, PLXNC1, PITPNC1, C3orf52, IGFBP1, SMTN, LIG1, JAZF1, CKS2, BAX, CYP7A1, SCARB1, HCP5, SH3GL2, SLC7A11, FAM43A, TRIM6, DNAJC10, ENOSF1, IP6K3, PLK2, BTG2, CEACAM1, NR5A2,
SELENOO, SULT1C2, NR0B2, PGAP1, CYP2A13, FAF1, LSS, ADGRE1, ZNF273, CRIP2, SESN1, IGF1, RBM24, RDH16, KRT23, SOWAHA, TM4SF4, ACOX2, SYNGR3, OSR2, ANGPT1, AGAP1, DCLK1, FXYD5, LRCH2,
NGEF, ABTB3, AKAP12, TES, STX8, CDO1, ADH6, PRC1, FGA, ADGRG1, CDCA2, BCAT1, TUBA4B, LRBA, AOC1, CDK1, ZNF415, PABPC1L, KIF14, ACTA2, SLCO4C1, KCNV1, TMEM117, HNF4G, TMEM116,
GINS1, PRORP, MT1X, CEP55, PTBP3, PCDH7, NCAPG, CYP4V2, SLC48A1, SUSD3, EVA1A, SPIN4, HBEGF, OSTM1, IGDCC4, MTUS1, MORC4, TYMSOS, GLYAT, MPST, HNF4A, FAM89A, CENPU, FETUB, G0S2,
LYSMD4, OSR1, FBXL17, SCN1A, SLC35E2A, HAGH, F11, GNG11, HPGD, CCNB1, CYP4F2, PDE8B, SLC31A1, STIL, RND1, SLC30A10, CD59, IL12A, STX6, HDHD3, SATB2, LY96, TAC1, SNX16, POSTN,
FAM133A, SARDH, SBF2, AHNAK2, PTMS, TNFAIP8, TTC39C, DGKA, MT1G, EGR1, LACC1, ADHFE1, ADORA2B, CDK14, R3HDM2, AJUBA, ALDH3A1, ECHDC2, MYBL1, GSN, CDH10, CENPL, CD70, SH3PXD2A, ABCC2,
MASTL, TTR, IDNK, PAFAH2, ERCC6L, SNAI2, HPR, RCC2, RUNDC3B, PHLDA2, SDSL, RPGRIP1L, PODXL, AKR7A3, CYFIP2, CYP4F12, SPRED2, GULP1, GSTA3, HAO1, FZD6, SERPINA5, RALGPS1, ACKR3, SPARCL1,
AKR1C6P, RAD51AP1, ZNF652, TNFSF9, SLC25A10, MSANTD3, MYLK, DNAJB4, UBD, SDC1, TP53INP1, NBEA, TAT, CYP1A2, CLMP, BTBD10, F5, NTPCR, MOSPD1, IMMP2L, NAPRT, GSTP1, AR, FMO5, C21orf91,
UBE2Q2, TACC3, TYMS, SLC38A11, PLCL1, COXFA4L3, POLH, GLIS2, RHBDF2, PCSK9, PGLYRP2, F12, NR1H4, CARD16, TWIST1, AKR1B1, HJV, GAS2, CCN1, MST1, VCAN, TNFAIP3, RAP2B, RND3, RSRC1,
NCAPG2, SGK1, CMBL, NEK2, RNASEH2A, PUS10, ANKRD1, CASP1, FAH, SLC17A2, MACROD1, SRXN1, PAPSS1, SNTB1, MACROD2, ARAP2, PCDHB6, PPDPFL, IDH3A, CARF, TOP2A, LAMP3, ABCG8, E2F8, ENC1,
EMP1, ADH1C, CHST9, ST6GAL1, ATP7B, CDH1, SLC40A1, DUSP6, CAVIN2, GALK1, CMTM8, TLR3, ASGR1, CYP8B1, SCN3B, EPHX1, ZNF280C, SLC7A6, PRKAG2, SYNC, CDC50A, MCM2, PRLH, C5orf34, ADM,
DAO, CEP290, CCND1, FBXO6, SLC39A11, TBL1X, GPX2, FOXF1, EIPR1, AQP11, FOSL1, P4HA1, NCOA2, SLC6A12, ZC3H3, SH3BP5, CSTA, ALDH1L1, RRAD, ZNF681, FGGY, CAMSAP3, ESRP2, FAM111A, IGF1R,
ATXN1, ANXA1, TSLP, COL12A1, CDCA4, MSRB1, CPS1, SLF1, ERAP2, MAPK3, AHSG, SULF2, KLC4, PCLAF, GRB14, SAC3D1, UGT2B4, SLC5A9, ZIC2, RAB3B, APOA2, MVD, CABYR, HELLS, KIF18A,
RECQL, ZNF267, PXMP2, NUP62CL, MAFF, NRTN, PLG, STING1, NEDD1, IL12B, ERBB3, GBA3, CASP9, ATXN7L1, DHRS2, DNAAF10, SLC39A6, ORC6, TNFRSF10A, LOX, KLF5, SHC1, CTTNBP2NL, BPHL, PPP1R14C,
IGF2, PUS1, C5, CLYBL, DMGDH, SCARNA17, SERPINA7, TMEM243, HIF1A, GASK1B, ABCB4, ANXA9, UBE2T, ALDH6A1, PLAC8, PIP4P2, IL6R, CYP1B1, DACT1, GORAB, MFSD2A, PMAIP1, SESN3, CCDC198, SRPX,
SLC39A10, EOGT, HOMER2, FABP4, TRIP6, CDKN2B, ARSL, SLC22A1, ENOX1, CD3D, CYP2C9, TMA16, ACMSD, PBX1, DDC, DUSP5, RETSAT, C8G, IDI1, SERPINC1, APOA5, IER3, THNSL2, CRYL1, GSTT1,
PRODH2, FRY, SLC15A1, C4BPA, MZT1, NCEH1, HSD11B1, AGTR1, PPM1D, INHBB, CENPQ, CFAP70
